Transcription factor: IRF7 (interferon regulatory factor 7)
Species: Homo sapiens
Database: ChEA3, GTEx co-expression library
Content: the 300 genes whose expression follows the factor's most closely across GTEx samples

Co-expressed genes (300):
PSMB9, ISG20, MX2, SP110, MYO1G, GNGT2, HSH2D, IL2RG, APOBEC3D, RAC2, DOCK2, SASH3, PTPN6, PLEK, BATF, APOBEC3G, ZBP1, EPSTI1, OAS1, RHOH, ACAP1, HELZ2, DENND1C, BTK, NRROS,
SIT1, SP140, PSMB8, SLAMF6, IGFLR1, P2RY8, IL12RB1, PSMB10, FERMT3, PARP9, TAP1, CD37, ABI3, UBE2L6, LAT2, CD300A, PLCG2, SNX20, SLFN12L, GRAP, OASL, PTPN22, PIK3AP1, SKAP1, MOB3A,
CD86, IRF5, MICB, RASAL3, TRAF3IP3, GPR132, MEF2B, HLA-B, TRIM21, MAP4K1, IFI35, PDE6G, RINL, CSK, IRF9, LINC00528, IFNAR2, LYN, LCK, SCO2, NCF1, KLHDC7B, IL27RA, CYTIP, PTPRCAP,
ITGB7, PIK3CD, LY86, PSME1, NMI, STK4, HLA-A, LIMD2, CXorf38, CORO1A, ARHGAP30, MIR3667HG, APOBEC3H, MFNG, ARHGAP45, SIPA1, TASL, NFKBID, HELB, VAV1, CARINH, IFI30, HCP5, ADGRG5, CD53,
PATL2, OAS2, APOBEC3F, TBC1D10C, HCST, ITGB2-AS1, IFITM1, CD52, SCIMP, NCF1C, ITGAL, CD48, RTP4, WAS, CD27, LINC00426, CARD11, TMEM156, NFKBIE, RNASET2, HLA-F, LAPTM5, PIK3R5, SPN, LSP1,
INPP5D, LPXN, ARID3A, TYK2, ST8SIA4, GPSM3, SEPTIN1, RAB8A, FMNL1, CYBC1, IL21R, GMIP, CYBA, CXCR3, PSMB8-AS1, RHOF, UNC13D, TYMP, PARVG, IRF2, GPR65, DEF6, LCP2, DOK2, GRAP2,
ZC3H12D, TSPOAP1-AS1, PPCDC, IKZF1, GIMAP2, DENND2D, RUNX3, STK10, NLRC5, HDAC10, TRIM25, CGAS, CD244, SAMD9L, ADAM8, UBALD2, PCED1B-AS1, RUFY4, LY9, FBXO6, BACC1, NCF1B, PTPN7, RELT, JAK3,
CASP1, GRK6, UNC93B1, KCNA3, LILRB1, P2RY10, LAX1, ANXA2R, NCKAP1L, APBB1IP, RHOG, RHBDF2, CYTH1, NFKB2, POU2F2, CARD16, RUBCNL, WIPF1, ZNF267, ARHGAP9, RILPL2, UBASH3A, ARPC1B, PSTPIP1, LINC02384,
NCR3, ZNF394, PSD4, LINC00877, RNF113A, APBA3, DARS1-AS1, ANKRD44, LMNB1, CEACAM21, MAP4K2, KYNU, SP140L, SNX11, GPR174, MCTP2, RNASEK, LINC01215, BCL2A1, AOAH, BTN3A2, THEMIS2, IRAG2, TRIM22, FGD3,
MYD88, COTL1, RIN3, TAPBP, TAGAP, SYK, NAPSB, SHISAL2A, PDCD1, UCP2, NUP210, ZNF586, ELF4, ARHGAP4, RNF166, MX1, CD180, AKNA, RPS6KA1, TBX21, RGS19, TNFRSF9, ARHGAP15, CNPY3, TGFB1,
SLAMF7, ARAP1, CRTC2, UNC119, MXD3, TAP2, CARD9, POLR1H, HLA-J, CERKL, WDFY4, ZC3HAV1, IL2RB, STAP1, IFIH1, NUTM2B-AS1, DOK3, NAPA-AS1, B2M, DOK1, DDX60L, GLA, HBB, SAP25, ARHGAP25,
LST1, TCF7, CD96, CLEC2D, TIGIT, TNF, ZDHHC18, CRLF3, TLR6, CEACAM3, BAX, TXK, NLRC3, DLEU2, LTB, GFI1, VNN3P, LITAF, CD300LB, RMC1, PRAM1, MIIP, LINC01841, DTX3L, TNIP1
